# renal sodium ion transport

Organism: Rattus norvegicus
Source: Gene Ontology annotations
Aspect: biological process
Evidence codes: IEA electronic annotation; ISO sequence orthology; ISS sequence or structural similarity

The directed movement of sodium ions (Na+) by the renal system.

Genes annotated directly (3):
- Atp6v1b1 (ATPase H+ transporting V1 subunit B1): acts upstream of or within, ISO
- Nherf1 (NHERF family PDZ scaffold protein 1): acts upstream of or within, ISO
- Wnk4 (WNK lysine deficient protein kinase 4): involved in, ISS; IEA; ISO

Further genes annotated to more specific terms (15):
- Clcnkb (chloride voltage-gated channel Kb)
- Oxsr1 (oxidative stress responsive kinase 1)
- Kcnq1 (potassium voltage-gated channel subfamily Q member 1)
- Wnk3 (WNK lysine deficient protein kinase 3)
- Guca2b (guanylate cyclase activator 2B)
- Maged2 (MAGE family member D2)
- Ednra (endothelin receptor type A)
- Edn1 (endothelin 1)
- Klhl3 (kelch-like family member 3)
- Ednrb (endothelin receptor type B)
- Umod (uromodulin)
- Slc12a3 (solute carrier family 12 member 3)
- Kcnj1 (potassium inwardly-rectifying channel, subfamily J, member 1)
- Slc12a1 (solute carrier family 12 member 1)
- Stk39 (serine threonine kinase 39)

Identifier: GO:0003096
Parent terms: is a renal system process; is a sodium ion transport
Child terms with annotated genes: renal sodium ion absorption (16)
